# negative regulation of protein localization to kinetochore

Organism: Candida albicans SC5314
Source: Gene Ontology annotations
Aspect: biological process
Evidence codes: IEA electronic annotation

Any process that stops, prevents or reduces the frequency, rate or extent of protein localization to kinetochore.

Genes annotated directly (1):
- SAP190: acts upstream of or within, IEA

Identifier: GO:1905341
Synonyms: down regulation of protein localisation to kinetochore; down regulation of protein localization to kinetochore; down-regulation of protein localisation to kinetochore; down-regulation of protein localization to kinetochore; downregulation of protein localisation to kinetochore; downregulation of protein localization to kinetochore
Parent terms: is a negative regulation of protein localization; is a regulation of protein localization to kinetochore
Regulates: negatively regulates protein localization to kinetochore
